Phenotype: long double cone cell
Species: Danio rerio
Database: ZFIN single-gene phenotypes, by affected structure or process
Description: Retinal cone cell with a long outer segment that form pairs with the short double cone cell as part of the retinal cone mosaic pattern.   The long double cone cell is positioned immediately adjacent to the long single cone cell and is sensitive to red light.  The double cone cells have membrane projections at the level of the lobed nucleus.
Identifier: ZFA:0005945
Synonyms: red-sensitive cone cell
Parent terms: is a retinal cone cell
Aspect: zebrafish anatomy

Genes whose perturbation gives this phenotype (14):
- grna (granulin a): (decreased amount) grna<zf3533/zf3533> (TU) ZDB-PUB-210123-22
- ift88 (intraflagellar transport 88 homolog): (cell body decreased length) ift88<tz288/tz288> ZDB-PUB-210911-10; (decreased amount) ift88<tz288/tz288> ZDB-PUB-210911-10
- kif3a (kinesin family member 3A): (decreased amount) kif3a<ouc2004/ouc2004> ZDB-PUB-210911-10; (cell body decreased length) kif3a<ouc2004/ouc2004> ZDB-PUB-210911-10
- pomt1 (protein-O-mannosyltransferase 1): (photoreceptor outer segment disorganized) pomt1<sa14667/sa14667> (AB) ZDB-PUB-240126-13
- pomgnt1 (protein O-linked mannose N-acetylglucosaminyltransferase 1 (beta 1,2-)): (decreased amount) pomgnt1<zf3359/zf3359> ZDB-PUB-200510-13
- vps16 (VPS16 core subunit of CORVET and HOPS complexes): (cytoplasm increased distribution) vps16<wsu4/wsu4> (AB) ZDB-PUB-240713-22
- ift74 (intraflagellar transport 74): (decreased distribution) ift74<ouc2031/ouc2031> ZDB-PUB-210911-10; (cell body decreased length) ift74<ouc2031/ouc2031> ZDB-PUB-210911-10; (decreased amount) ift74<ouc2031/ouc2031> ZDB-PUB-210911-10
- tmem216 (transmembrane protein 216): (decreased distribution) tmem216<zf3394/zf3394> (AB/TU) ZDB-PUB-200721-5; (decreased distribution) tmem216<zf3395/zf3395> (AB/TU) ZDB-PUB-200721-5; (cone photoreceptor outer segment absent) tmem216<zf3395/zf3395> (AB/TU) ZDB-PUB-200721-5; 3 more
- ttll11 (tubulin tyrosine ligase-like family, member 11): (disorganized) ttll11<zf3547/zf3547> ZDB-PUB-210528-2; (photoreceptor cell cilium structure) ttll11<zf3547/zf3547> ZDB-PUB-210528-2; (spatial pattern) ttll11<zf3547/zf3547> ZDB-PUB-210528-2
- pomt2 (protein-O-mannosyltransferase 2): (decreased distribution) pomt2<zf3886/zf3886> (AB/TU) ZDB-PUB-221212-6; (decreased amount) pomt2<zf3886/zf3886> (AB/TU) ZDB-PUB-221212-6
- hes4 (hes family bHLH transcription factor 4): (cone photoreceptor outer segment morphology) her9<uky2/uky2>; ucd1Tg ZDB-PUB-200711-8
- dync1li1 (dynein, cytoplasmic 1, light intermediate chain 1): (cone photoreceptor outer segment disorganized) dync1li1<he2/he2> (AB) ZDB-PUB-230123-3; (cone photoreceptor outer segment sparse) dync1li1<he2/he2> (AB) ZDB-PUB-230123-3; (decreased amount) dync1li1<he2/he2> (AB) ZDB-PUB-230123-3; 1 more
- pdx1 (pancreatic and duodenal homeobox 1): (decreased distribution) pdx1<sa280/sa280> ZDB-PUB-211202-10; (cone photoreceptor outer segment spatial pattern) pdx1<sa280/sa280> ZDB-PUB-211202-10; (decreased amount) pdx1<sa280/sa280> ZDB-PUB-211202-10; 1 more
- thrb (thyroid hormone receptor beta): (absent) thrb<nds2/nds2>; q22Tg ZDB-PUB-200623-5; (absent) thrb<q34/q34> ZDB-PUB-201216-13
